microRNA set: LAMTOR5
Species: Homo sapiens
Database: miEAA, miRTarBase mature

microRNAs (7):
- hsa-miR-16-5p
- hsa-miR-192-5p
- hsa-miR-215-5p
- hsa-miR-221-3p
- hsa-miR-501-5p
- hsa-miR-520b-3p
- hsa-miR-548p
